Gene set: HP_STATUS_EPILEPTICUS_WITHOUT_PROMINENT_MOTOR_SYMPTOMS
Species: Homo sapiens
Database: MSigDB 2026.2.Hs, Human Phenotype Ontology
Description: Status epilepticus without prominent motor symptoms. There is inconclusive evidence to precisely define the duration of the seizure; however, based on current evidence an operational threshold of 10 minutes is appropriate as beyond this a seizure is likely to be more prolonged. The individual may or may not be aware or in coma. [https://orcid.org/0000-0002-1735-8178, PMID:17805245, PMID:22528274, PMID:26336950]
Exact source: HP:0031475

Members (29):
ADGRV1, CPA6, SLC32A1, ADORA2A, HCN1, CLN6, HNRNPU, SCN2A, GRIN2A, MEN1, SCN1B, CHD2, SCN1A, GABRG2, ZFHX3, PRRT2, CDKN2B, GABRD, POLG, GABRA1, ODC1, STX1B, SLC1A2, DNM1, CDKN1B,
KLHL20, SCN9A, PCDH19, FGF13
